Taste 2 receptors (TAS2R)
Homo sapiens, HGNC gene groups

The TAS2R proteins function as bitter taste receptors. There are 43 human TAS2R genes, each of which (excluding the five pseudogenes) lacks introns and codes for a GPCR protein. These proteins, as opposed to TAS1R proteins, have short extracellular domains and are located in circumvallate papillae, palate, foliate papillae, and epiglottis taste buds, with reduced expression in fungiform papillae. References: PMID:24931200.

Identifier: HGNC group 1162
Parent terms: subgroup of Taste receptors

Members (39):
- TAS2R1 (taste 2 receptor member 1)
- TAS2R68P (taste 2 receptor member 68, pseudogene)
- TAS2R22P (taste 2 receptor member 22, pseudogene)
- TAS2R5 (taste 2 receptor member 5)
- TAS2R19 (taste 2 receptor member 19)
- TAS2R33 (taste 2 receptor member 33)
- TAS2R60 (taste 2 receptor member 60)
- TAS2R42 (taste 2 receptor member 42)
- TAS2R3 (taste 2 receptor member 3)
- TAS2R46 (taste 2 receptor member 46)
- TAS2R6P (taste 2 receptor member 6, pseudogene)
- TAS2R12P (taste 2 receptor member 12, pseudogene)
- TAS2R15P (taste 2 receptor member 15, pseudogene)
- TAS2R7 (taste 2 receptor member 7)
- TAS2R67P (taste 2 receptor member 67, pseudogene)
- TAS2R40 (taste 2 receptor member 40)
- TAS2R50 (taste 2 receptor member 50)
- TAS2R16 (taste 2 receptor member 16)
- TAS2R9 (taste 2 receptor member 9)
- TAS2R63P (taste 2 receptor member 63, pseudogene)
- TAS2R64P (taste 2 receptor member 64, pseudogene)
- TAS2R8 (taste 2 receptor member 8)
- TAS2R2 (taste 2 receptor member 2 (gene/pseudogene))
- TAS2R45 (taste 2 receptor member 45)
- TAS2R62P (taste 2 receptor member 62, pseudogene)
- TAS2R14 (taste 2 receptor member 14)
- TAS2R20 (taste 2 receptor member 20)
- TAS2R36 (taste 2 receptor member 36)
- TAS2R38 (taste 2 receptor member 38)
- TAS2R18P (taste 2 receptor member 18, pseudogene)
- TAS2R41 (taste 2 receptor member 41)
- TAS2R30 (taste 2 receptor member 30)
- TAS2R39 (taste 2 receptor member 39)
- TAS2R31 (taste 2 receptor member 31)
- TAS2R43 (taste 2 receptor member 43)
- TAS2R4 (taste 2 receptor member 4)
- TAS2R13 (taste 2 receptor member 13)
- TAS2R10 (taste 2 receptor member 10)
- TAS2R37P (taste 2 receptor member 37, pseudogene)
